# disease of cellular proliferation

Organism: Xenopus laevis
Source: Alliance of Genome Resources disease annotations
Further genes annotated only to more specific terms: 2520
Evidence codes: IEA electronic annotation

A disease that is characterized by abnormally rapid cell division.

Associated genes (342):
- ercc1.L: marker via orthology, IEA based on ERCC1 (Hsa)
- casp3.2.S: marker via orthology, IEA based on CASP3 (Hsa)
- pdgfb.S: marker via orthology, IEA based on PDGFB (Hsa)
- socs1.S: implicated via orthology, IEA based on SOCS1 (Hsa)
- inha.S: implicated via orthology, IEA based on INHA (Hsa)
- fscn1.S: marker via orthology, IEA based on FSCN1 (Hsa)
- cdh1.L: marker via orthology, IEA based on CDH1 (Hsa)
- atr.L (ATR serine/threonine kinase L homeolog): implicated via orthology, IEA based on ATR (Hsa)
- smad4.S: implicated via orthology, IEA based on SMAD4 (Hsa)
- rhoc.S: marker via orthology, IEA based on RHOC (Hsa)
- fhit.S: marker via orthology, IEA based on FHIT (Hsa)
- mki67.L: marker via orthology, IEA based on MKI67 (Hsa)
- bmp7.S: marker via orthology, IEA based on BMP7 (Hsa)
- vim.L: marker via orthology, IEA based on VIM (Hsa)
- orai2.L: implicated via orthology, IEA based on ORAI1 (Hsa)
- anxa7.L: marker via orthology, IEA based on ANXA7 (Hsa)
- kit.L (KIT proto-oncogene receptor tyrosine kinase L homeolog): implicated via orthology, IEA based on KIT (Hsa)
- dusp1.S: marker via orthology, IEA based on DUSP1 (Hsa)
- ptgs2.L: marker via orthology, IEA based on PTGS2 (Hsa)
- mmp9.S: marker via orthology, IEA based on MMP9 (Hsa)
- akt2.S: implicated via orthology, IEA based on AKT2 (Hsa)
- fn1.S: marker via orthology, IEA based on FN1 (Hsa)
- acod1.L: marker via orthology, IEA based on ACOD1 (Hsa)
- ccne1.L: marker via orthology, IEA based on CCNE1 (Hsa)
- cga.S: marker via orthology, IEA based on CGA (Hsa)
- lef1.L: marker via orthology, IEA based on LEF1 (Hsa)
- ptch1.S: marker via orthology, IEA based on PTCH1 (Hsa)
- anxa1.2.L: implicated via orthology, IEA based on ANXA1 (Hsa)
- nos2.S: marker via orthology, IEA based on NOS2 (Hsa)
- cav1.S: implicated via orthology, IEA based on CAV1 (Hsa)
- macc1.L: marker via orthology, IEA based on MACC1 (Hsa)
- pdgfrb.S: marker via orthology, IEA based on PDGFRB (Hsa)
- ccnd2.L: marker via orthology, IEA based on CCND2 (Hsa)
- vegfa.L: implicated via orthology, IEA based on VEGFA (Hsa)
- src.L: marker via orthology, IEA based on SRC (Hsa)
- daxx.L: implicated via orthology, IEA based on DAXX (Hsa)
- nme2.L: marker via orthology, IEA based on NME2 (Hsa)
- chek1.S: marker via orthology, IEA based on CHEK1 (Hsa)
- tgfbr2.S: implicated via orthology, IEA based on TGFBR2 (Hsa)
- nfkbia.S (NFKB inhibitor alpha S homeolog): implicated via orthology, IEA based on NFKBIA (Hsa)
- fn1.L: marker via orthology, IEA based on FN1 (Hsa)
- tgfbr2.L: implicated via orthology, IEA based on TGFBR2 (Hsa)
- cd44.L (CD44 molecule (IN blood group) L homeolog): marker via orthology, IEA based on CD44 (Hsa)
- mmp1.S: implicated via orthology, IEA based on MMP1 (Hsa)
- six1.L: implicated via orthology, IEA based on SIX1 (Hsa)
- cxcr4.L: marker via orthology, IEA based on CXCR4 (Hsa) | implicated via orthology, IEA based on CXCR4 (Hsa)
- notch4.S: implicated via orthology, IEA based on NOTCH4 (Hsa)
- pcna.L: marker via orthology, IEA based on PCNA (Hsa)
- e2f1.L: marker via orthology, IEA based on E2F1 (Hsa)
- bcl2.S: marker via orthology, IEA based on BCL2 (Hsa)
- alpl.L: marker via orthology, IEA based on ALPL (Hsa)
- acod1.S: marker via orthology, IEA based on ACOD1 (Hsa)
- erbb2.S: implicated via orthology, IEA based on ERBB2 (Hsa)
- rhoa.2.S: marker via orthology, IEA based on RHOA (Hsa)
- krasl.L: implicated via orthology, IEA based on KRAS (Hsa)
- kmt2d.S: implicated via orthology, IEA based on KMT2D (Hsa)
- map3k8.S: implicated via orthology, IEA based on MAP3K8 (Hsa)
- srsf6.S (serine/arginine-rich splicing factor 6 S homeolog): marker via orthology, IEA based on SRSF6 (Hsa)
- bmp7.2.S: marker via orthology, IEA based on BMP7 (Hsa)
- mmp9.2.S: marker via orthology, IEA based on MMP9 (Hsa)
- pcna.S: marker via orthology, IEA based on PCNA (Hsa)
- csf1.S (colony stimulating factor-1 S homeolog): implicated via orthology, IEA based on CSF1 (Hsa)
- gmps.L: implicated via orthology, IEA based on GMPS (Hsa)
- tcf3.L: implicated via orthology, IEA based on TCF3 (Hsa)
- ctcf.L: implicated via orthology, IEA based on CTCF (Hsa)
- pik3ca.S: implicated via orthology, IEA based on PIK3CA (Hsa)
- met.L: marker via orthology, IEA based on MET (Hsa)
- nos2.L: marker via orthology, IEA based on NOS2 (Hsa)
- alpl.S: marker via orthology, IEA based on ALPL (Hsa)
- ccna2.S (cyclin A2 S homeolog): marker via orthology, IEA based on CCNA2 (Hsa)
- itgav.L: implicated via orthology, IEA based on ITGAV (Hsa)
- bax.S: marker via orthology, IEA based on BAX (Hsa)
- egfr.S: implicated via orthology, IEA based on EGFR (Hsa)
- igf1.L: marker via orthology, IEA based on IGF1 (Hsa)
- ccnd1.S: marker via orthology, IEA based on CCND1 (Hsa)
- akt2.L: implicated via orthology, IEA based on AKT2 (Hsa)
- mbd4.L: implicated via orthology, IEA based on MBD4 (Hsa)
- bmp7.2.L: marker via orthology, IEA based on BMP7 (Hsa)
- tnfrsf11a.L: marker via orthology, IEA based on TNFRSF11A (Hsa)
- erbb4.L: marker via orthology, IEA based on ERBB4 (Hsa) | implicated via orthology, IEA based on ERBB4 (Hsa)
- zfhx3.L: implicated via orthology, IEA based on ZFHX3 (Hsa)
- ilk.S: implicated via orthology, IEA based on ILK (Hsa)
- agt.L: implicated via orthology, IEA based on AGT (Hsa)
- efnb2.L: marker via orthology, IEA based on EFNB2 (Hsa)
- bcl2.L: marker via orthology, IEA based on BCL2 (Hsa)
- rhoc.L: marker via orthology, IEA based on RHOC (Hsa)
- kif2c.L: marker via orthology, IEA based on KIF2C (Hsa)
- ikzf1.L: implicated via orthology, IEA based on IKZF1 (Hsa)
- adgrb1.L: marker via orthology, IEA based on ADGRB1 (Hsa)
- vdr.L: implicated via orthology, IEA based on VDR (Hsa)
- dcn.S: implicated via orthology, IEA based on DCN (Hsa)
- cap1.S: marker via orthology, IEA based on CAP1 (Hsa)
- rad54l.S: implicated via orthology, IEA based on RAD54L (Hsa)
- tnfrsf11a.S: marker via orthology, IEA based on TNFRSF11A (Hsa)
- nme2.S (NME/NM23 nucleoside diphosphate kinase 2 S homeolog): marker via orthology, IEA based on NME2 (Hsa)
- dab2ip.S: marker via orthology, IEA based on DAB2IP (Hsa)
- ube2i.S: implicated via orthology, IEA based on UBE2I (Hsa)
- kif2c.S: marker via orthology, IEA based on KIF2C (Hsa)
- tnf.L: implicated via orthology, IEA based on TNF (Hsa)
- chaf1b.L: marker via orthology, IEA based on CHAF1B (Hsa)
- tgfbr1.L: implicated via orthology, IEA based on TGFBR1 (Hsa)
- cbx4.L: implicated via orthology, IEA based on CBX4 (Hsa)
- vdr.S: implicated via orthology, IEA based on VDR (Hsa)
- f2.S: marker via orthology, IEA based on F2 (Hsa)
- bax.L: marker via orthology, IEA based on BAX (Hsa)
- ctla4.S: implicated via orthology, IEA based on CTLA4 (Hsa)
- bap1.S: implicated via orthology, IEA based on BAP1 (Hsa)
- dab2ip.L: marker via orthology, IEA based on DAB2IP (Hsa)
- pebp1.2.L (phosphatidylethanolamine binding protein 1, gene 2 L homeolog): marker via orthology, IEA based on PEBP1 (Hsa)
- il10.S: implicated via orthology, IEA based on IL10 (Hsa)
- erbb3.L: implicated via orthology, IEA based on ERBB3 (Hsa) | marker via orthology, IEA based on ERBB3 (Hsa)
- srsf6.L: marker via orthology, IEA based on SRSF6 (Hsa)
- anxa1.3.S: implicated via orthology, IEA based on ANXA1 (Hsa)
- l1cam.S: implicated via orthology, IEA based on L1CAM (Hsa)
- erbb2.L: implicated via orthology, IEA based on ERBB2 (Hsa)
- jup.S: marker via orthology, IEA based on JUP (Hsa)
- dpyd.L: implicated via orthology, IEA based on DPYD (Hsa)
- ezh2.L: marker via orthology, IEA based on EZH2 (Hsa)
- met.S: marker via orthology, IEA based on MET (Hsa)
- cbx5.S: implicated via orthology, IEA based on CBX5 (Hsa)
- pik3ca.L: implicated via orthology, IEA based on PIK3CA (Hsa)
- serpinc1.S (serpin peptidase inhibitor, clade C (antithrombin), member 1 S homeolog): implicated via orthology, IEA based on SERPINC1 (Hsa)
- slc7a5.S: marker via orthology, IEA based on SLC7A5 (Hsa)
- srsf2.S (serine/arginine-rich splicing factor 2 S homeolog): marker via orthology, IEA based on SRSF2 (Hsa)
- serpinf1.L: marker via orthology, IEA based on SERPINF1 (Hsa)
- serpinc1.L: implicated via orthology, IEA based on SERPINC1 (Hsa)
- agt.S: implicated via orthology, IEA based on AGT (Hsa)
- vcam1.S: marker via orthology, IEA based on VCAM1 (Hsa)
- ercc2.L: marker via orthology, IEA based on ERCC2 (Hsa)
- mmp13.S: marker via orthology, IEA based on MMP13 (Hsa)
- cdkn1a.S: marker via orthology, IEA based on CDKN1A (Hsa)
- ilk.L (integrin linked kinase L homeolog): implicated via orthology, IEA based on ILK (Hsa)
- pcdh1.L: implicated via orthology, IEA based on PCDH1 (Hsa)
- tyms.L: implicated via orthology, IEA based on TYMS (Hsa)
- dusp1.L: marker via orthology, IEA based on DUSP1 (Hsa)
- cab39.S: implicated via orthology, IEA based on CAB39 (Hsa)
- ddr1.L: marker via orthology, IEA based on DDR1 (Hsa) | implicated via orthology, IEA based on DDR1 (Hsa)
- smo.L: marker via orthology, IEA based on SMO (Hsa)
- ctsb.S: marker via orthology, IEA based on CTSB (Hsa)
- slc7a5.L: marker via orthology, IEA based on SLC7A5 (Hsa)
- azin1.L: implicated via orthology, IEA based on AZIN1 (Hsa)
- cacybp.L: marker via orthology, IEA based on CACYBP (Hsa)
- pik3r3.L: implicated via orthology, IEA based on PIK3R3 (Hsa)
- igf1r.L: marker via orthology, IEA based on IGF1R (Hsa)
- erbb4.S (erb-b2 receptor tyrosine kinase 4 S homeolog): marker via orthology, IEA based on ERBB4 (Hsa) | implicated via orthology, IEA based on ERBB4 (Hsa)
- cdkn1a.L: marker via orthology, IEA based on CDKN1A (Hsa)
- lrp6.S: marker via orthology, IEA based on LRP6 (Hsa)
- ptch1.L: marker via orthology, IEA based on PTCH1 (Hsa)
- chek1.L: marker via orthology, IEA based on CHEK1 (Hsa)
- inha.L: implicated via orthology, IEA based on INHA (Hsa)
- mlh1.S (mutL homolog 1 S homeolog): implicated via orthology, IEA based on MLH1 (Hsa)
- anxa1.3.L (annexin A1 gene 3 L homeolog): implicated via orthology, IEA based on ANXA1 (Hsa)
- cd82.L: marker via orthology, IEA based on CD82 (Hsa)
- muc5ac.L: marker via orthology, IEA based on MUC5AC (Hsa)
- vegfa.S: implicated via orthology, IEA based on VEGFA (Hsa)
- prss8.S: marker via orthology, IEA based on PRSS8 (Hsa)
- tymp.L: marker via orthology, IEA based on TYMP (Hsa)
- tyr.S (tyrosinase S homeolog): marker via orthology, IEA based on TYR (Hsa)
- smad4.L: implicated via orthology, IEA based on SMAD4 (Hsa)
- adgrb1.S: marker via orthology, IEA based on ADGRB1 (Hsa)
- mmp1.L: implicated via orthology, IEA based on MMP1 (Hsa)
- mmp2.S: marker via orthology, IEA based on MMP2 (Hsa)
- lamc2.L: implicated via orthology, IEA based on LAMC2 (Hsa)
- nfkb1.S: marker via orthology, IEA based on NFKB1 (Hsa)
- vim.2.L: marker via orthology, IEA based on VIM (Hsa)
- f2.L: marker via orthology, IEA based on F2 (Hsa)
- il10.L (interleukin 10 L homeolog): implicated via orthology, IEA based on IL10 (Hsa)
- ddr1.S: marker via orthology, IEA based on DDR1 (Hsa) | implicated via orthology, IEA based on DDR1 (Hsa)
- mmp9.2.L: marker via orthology, IEA based on MMP9 (Hsa)
- plod2.S (procollagen-lysine, 2-oxoglutarate 5-dioxygenase 2 S homeolog): implicated via orthology, IEA based on PLOD2 (Hsa)
- stim1.L: implicated via orthology, IEA based on STIM1 (Hsa)
- cacybp.S: marker via orthology, IEA based on CACYBP (Hsa)
- pak4.L: implicated via orthology, IEA based on PAK4 (Hsa)
- erbb3.S: marker via orthology, IEA based on ERBB3 (Hsa) | implicated via orthology, IEA based on ERBB3 (Hsa)
- sncg.S: implicated via orthology, IEA based on SNCG (Hsa)
- kdm6a.S: marker via orthology, IEA based on KDM6A (Hsa)
- cdh13.S: implicated via orthology, IEA based on CDH13 (Hsa)
- igf1.S: marker via orthology, IEA based on IGF1 (Hsa)
- birc5l.S: marker via orthology, IEA based on BIRC5 (Hsa)
- snrpb2.S: marker via orthology, IEA based on SNRPB2 (Hsa)
- orai2.S: implicated via orthology, IEA based on ORAI1 (Hsa)
- jup.L: marker via orthology, IEA based on JUP (Hsa)
- ikzf1.S: implicated via orthology, IEA based on IKZF1 (Hsa)
- tnc.S: marker via orthology, IEA based on TNC (Hsa)
- kmt2d.L: implicated via orthology, IEA based on KMT2D (Hsa)
- e2f1.S: marker via orthology, IEA based on E2F1 (Hsa)
- ctnnb1.L: marker via orthology, IEA based on CTNNB1 (Hsa)
- anxa7.S: marker via orthology, IEA based on ANXA7 (Hsa)
- acvr2a.L: marker via orthology, IEA based on ACVR2A (Hsa)
- slc3a2.L: marker via orthology, IEA based on SLC3A2 (Hsa)
- smad10.S: implicated via orthology, IEA based on SMAD4 (Hsa)
- myh8.L: implicated via orthology, IEA based on MYH8 (Hsa)
- rit1.L: implicated via orthology, IEA based on RIT1 (Hsa)
- itgb3.L: implicated via orthology, IEA based on ITGB3 (Hsa)
- nfkb1.L: marker via orthology, IEA based on NFKB1 (Hsa)
- ctnnb1.S: marker via orthology, IEA based on CTNNB1 (Hsa)
- cga.L: marker via orthology, IEA based on CGA (Hsa)
- kiss1.S: implicated via orthology, IEA based on KISS1 (Hsa)
- timp2.S: implicated via orthology, IEA based on TIMP2 (Hsa)
- st14.S: marker via orthology, IEA based on ST14 (Hsa)
- mki67.S: marker via orthology, IEA based on MKI67 (Hsa)
- casp7.S: implicated via orthology, IEA based on CASP7 (Hsa)
- timp2.L: implicated via orthology, IEA based on TIMP2 (Hsa)
- brca1.L: implicated via orthology, IEA based on BRCA1 (Hsa)
- brd4.L: implicated via orthology, IEA based on BRD4 (Hsa)
- birc5.L: marker via orthology, IEA based on BIRC5 (Hsa)
- il6.L: implicated via orthology, IEA based on IL6 (Hsa)
- kit.S: implicated via orthology, IEA based on KIT (Hsa)
- wnt2.L: implicated via orthology, IEA based on WNT2 (Hsa)
- kmt2b.L: marker via orthology, IEA based on KMT2B (Hsa)
- srsf5.L: marker via orthology, IEA based on SRSF5 (Hsa)
- kmt2b.S: marker via orthology, IEA based on KMT2B (Hsa)
- braf.L (B-Raf proto-oncogene, serine/threonine kinase L homeolog): implicated via orthology, IEA based on BRAF (Hsa)
- rock1.L: marker via orthology, IEA based on ROCK1 (Hsa)
- tnfrsf11b.S: marker via orthology, IEA based on TNFRSF11B (Hsa)
- cdc25a.L: implicated via orthology, IEA based on CDC25A (Hsa)
- ttr.S: marker via orthology, IEA based on TTR (Hsa)
- fscn1.L: marker via orthology, IEA based on FSCN1 (Hsa)
- braf.S: implicated via orthology, IEA based on BRAF (Hsa)
- pot1.L: implicated via orthology, IEA based on POT1 (Hsa)
- prss8.L: marker via orthology, IEA based on PRSS8 (Hsa)
- src.S: marker via orthology, IEA based on SRC (Hsa)
- pcdh1.S: implicated via orthology, IEA based on PCDH1 (Hsa)
- ccnd1.L: marker via orthology, IEA based on CCND1 (Hsa)
- tnc.L: marker via orthology, IEA based on TNC (Hsa)
- azin1.S: implicated via orthology, IEA based on AZIN1 (Hsa)
- ddx3x.S: implicated via orthology, IEA based on DDX3X (Hsa)
- cab39.L: implicated via orthology, IEA based on CAB39 (Hsa)
- ctsd.S: marker via orthology, IEA based on CTSD (Hsa)
- stim1.S: implicated via orthology, IEA based on STIM1 (Hsa)
- xrcc1.S: implicated via orthology, IEA based on XRCC1 (Hsa)
- plod2.L: implicated via orthology, IEA based on PLOD2 (Hsa)
- cav1.L: implicated via orthology, IEA based on CAV1 (Hsa)
- kdm6a.L: marker via orthology, IEA based on KDM6A (Hsa)
- bmp6.S: implicated via orthology, IEA based on BMP6 (Hsa)
- spa17.S: marker via orthology, IEA based on SPA17 (Hsa)
- pdgfra.S: marker via orthology, IEA based on PDGFRA (Hsa)
- clu.L: implicated via orthology, IEA based on CLU (Hsa)
- vim.S: marker via orthology, IEA based on VIM (Hsa)
- jak2.S: implicated via orthology, IEA based on JAK2 (Hsa)
- ptgs2.S: marker via orthology, IEA based on PTGS2 (Hsa)
- il18.L: marker via orthology, IEA based on IL18 (Hsa)
- egfr.L: implicated via orthology, IEA based on EGFR (Hsa)
- ctsb.L: marker via orthology, IEA based on CTSB (Hsa)
- ccna2.L: marker via orthology, IEA based on CCNA2 (Hsa)
- jak2.L: implicated via orthology, IEA based on JAK2 (Hsa)
- map2k4.S: marker via orthology, IEA based on MAP2K4 (Hsa)
- ctsh.L: marker via orthology, IEA based on CTSH (Hsa)
- vcam1.L (vascular cell adhesion molecule 1 L homeolog): marker via orthology, IEA based on VCAM1 (Hsa)
- msh6.L: implicated via orthology, IEA based on MSH6 (Hsa)
- tgfbr1.S (transforming growth factor beta receptor I S homeolog): implicated via orthology, IEA based on TGFBR1 (Hsa)
- wnt2.S: implicated via orthology, IEA based on WNT2 (Hsa)
- stat3.L: marker via orthology, IEA based on STAT3 (Hsa)
- hgf.L: implicated via orthology, IEA based on HGF (Hsa)
- kdr.S: marker via orthology, IEA based on KDR (Hsa)
- pak4.S: implicated via orthology, IEA based on PAK4 (Hsa)
- cdh13.L: implicated via orthology, IEA based on CDH13 (Hsa)
- cdh1.S: marker via orthology, IEA based on CDH1 (Hsa)
- rhoa.L: marker via orthology, IEA based on RHOA (Hsa)
- pik3r3.S: implicated via orthology, IEA based on PIK3R3 (Hsa)
- antxr1.L: implicated via orthology, IEA based on ANTXR1 (Hsa)
- cxcr4.S: marker via orthology, IEA based on CXCR4 (Hsa) | implicated via orthology, IEA based on CXCR4 (Hsa)
- smo.S: marker via orthology, IEA based on SMO (Hsa)
- six1.S: implicated via orthology, IEA based on SIX1 (Hsa)
- bap1.L: implicated via orthology, IEA based on BAP1 (Hsa)
- ttr.L (transthyretin L homeolog): marker via orthology, IEA based on TTR (Hsa)
- cap1.L (cyclase associated actin cytoskeleton regulatory protein 1 L homeolog): marker via orthology, IEA based on CAP1 (Hsa)
- acvr2a.S: marker via orthology, IEA based on ACVR2A (Hsa)
- macc1.S: marker via orthology, IEA based on MACC1 (Hsa)
- krasl.S: implicated via orthology, IEA based on KRAS (Hsa)
- dcn.L: implicated via orthology, IEA based on DCN (Hsa)
- ube2i.L (ubiquitin conjugating enzyme E2 I L homeolog): implicated via orthology, IEA based on UBE2I (Hsa)
- igf1r.S: marker via orthology, IEA based on IGF1R (Hsa)
- ehmt2.L: implicated via orthology, IEA based on EHMT2 (Hsa)
- rad52.S: implicated via orthology, IEA based on RAD52 (Hsa)
- muc5ac.S: marker via orthology, IEA based on MUC5AC (Hsa)
- anxa1.S: implicated via orthology, IEA based on ANXA1 (Hsa)
- brd4.S: implicated via orthology, IEA based on BRD4 (Hsa)
- il6.S: implicated via orthology, IEA based on IL6 (Hsa)
- lrp6.L: marker via orthology, IEA based on LRP6 (Hsa)
- ctcf.S: implicated via orthology, IEA based on CTCF (Hsa)
- hgf.S: implicated via orthology, IEA based on HGF (Hsa)
- nos3.L: implicated via orthology, IEA based on NOS3 (Hsa) | marker via orthology, IEA based on NOS3 (Hsa)
- kdr.L: marker via orthology, IEA based on KDR (Hsa)
- muc6.L: marker via orthology, IEA based on MUC6 (Hsa)
- lef1.S: marker via orthology, IEA based on LEF1 (Hsa)
- efnb2.S: marker via orthology, IEA based on EFNB2 (Hsa)
- rock1.S: marker via orthology, IEA based on ROCK1 (Hsa)
- pdgfra.L: marker via orthology, IEA based on PDGFRA (Hsa)
- bmp6.L: implicated via orthology, IEA based on BMP6 (Hsa)
- map3k8.L: implicated via orthology, IEA based on MAP3K8 (Hsa)
- bmp7.L: marker via orthology, IEA based on BMP7 (Hsa)
- spa17.L: marker via orthology, IEA based on SPA17 (Hsa)
- zfhx3.S: implicated via orthology, IEA based on ZFHX3 (Hsa)
- casp3.L: marker via orthology, IEA based on CASP3 (Hsa)
- st14.L: marker via orthology, IEA based on ST14 (Hsa)
- nfkbia.L: implicated via orthology, IEA based on NFKBIA (Hsa)
- tnf.S: implicated via orthology, IEA based on TNF (Hsa)
- rhoa.S: marker via orthology, IEA based on RHOA (Hsa)
- tyr.L: marker via orthology, IEA based on TYR (Hsa)
- cd44.S: marker via orthology, IEA based on CD44 (Hsa)
- fhit.L: marker via orthology, IEA based on FHIT (Hsa)
- smad10.L (SMAD family member 10 L homeolog): implicated via orthology, IEA based on SMAD4 (Hsa)
- cdc25a.S: implicated via orthology, IEA based on CDC25A (Hsa)
- tcf3.S: implicated via orthology, IEA based on TCF3 (Hsa)
- cbx4.S: implicated via orthology, IEA based on CBX4 (Hsa)
- acsbg1.L: implicated via orthology, IEA based on ACSBG1 (Hsa)
- xrcc1.L (X-ray repair complementing defective repair in Chinese hamster cells 1 L homeolog): implicated via orthology, IEA based on XRCC1 (Hsa)
- birc5.S: marker via orthology, IEA based on BIRC5 (Hsa)
- cbx5.L: implicated via orthology, IEA based on CBX5 (Hsa)
- msh2.L (mutS homolog 2 L homeolog): marker via orthology, IEA based on MSH2 (Hsa)
- casp3.2.L (caspase 3, gene 2 L homeolog): marker via orthology, IEA based on CASP3 (Hsa)
- anxa1.2.S: implicated via orthology, IEA based on ANXA1 (Hsa)
- ccne1.S: marker via orthology, IEA based on CCNE1 (Hsa)
- socs1.L: implicated via orthology, IEA based on SOCS1 (Hsa)
- il18.S: marker via orthology, IEA based on IL18 (Hsa)
- sncg.L: implicated via orthology, IEA based on SNCG (Hsa)
- map2k4.L: marker via orthology, IEA based on MAP2K4 (Hsa)
- pdgfb.L (platelet derived growth factor subunit B L homeolog): marker via orthology, IEA based on PDGFB (Hsa)
- cdk4.S: marker via orthology, IEA based on CDK4 (Hsa)
- pebp1.2.S: marker via orthology, IEA based on PEBP1 (Hsa)
- birc5l.L (baculoviral IAP repeat-containing 5 like L homeolog): marker via orthology, IEA based on BIRC5 (Hsa)
- ccnd2.S: marker via orthology, IEA based on CCND2 (Hsa)
- cd82.S: marker via orthology, IEA based on CD82 (Hsa)
- tnfrsf11b.L: marker via orthology, IEA based on TNFRSF11B (Hsa)
- cxcl12.L: marker via orthology, IEA based on CXCL12 (Hsa)
- cxcl12.S: marker via orthology, IEA based on CXCL12 (Hsa)
- slc3a2.S: marker via orthology, IEA based on SLC3A2 (Hsa)
- casp7.L: implicated via orthology, IEA based on CASP7 (Hsa)
- ddx3x.L: implicated via orthology, IEA based on DDX3X (Hsa)
- faslg.L (Fas ligand L homeolog): marker via orthology, IEA based on FASLG (Hsa)
- nras.L: implicated via orthology, IEA based on NRAS (Hsa)
- gmps.S: implicated via orthology, IEA based on GMPS (Hsa)
- fas.S (Fas cell surface death receptor S homeolog): marker via orthology, IEA based on FAS (Hsa)
- snrpb2.L: marker via orthology, IEA based on SNRPB2 (Hsa)
- ctla4.L: implicated via orthology, IEA based on CTLA4 (Hsa)
- faslg.S: marker via orthology, IEA based on FASLG (Hsa)
- srsf2.L: marker via orthology, IEA based on SRSF2 (Hsa)
- antxr1.S: implicated via orthology, IEA based on ANTXR1 (Hsa)
- anxa1.L: implicated via orthology, IEA based on ANXA1 (Hsa)
- srsf5.S: marker via orthology, IEA based on SRSF5 (Hsa)
- ezh2.S: marker via orthology, IEA based on EZH2 (Hsa)

Identifier: DOID:14566
Synonyms: cell process disease; malignancies; malignancy; neoplasia; neoplasias; neoplasm
Parent terms: is a disease
Child terms with annotated genes: pre-malignant neoplasm (224); benign neoplasm (929); X-linked immunodeficiency with magnesium defect, Epstein-Barr virus infection, and neoplasia (2); cancer (2713); Multiple Primary Neoplasms (22); Tumor Predisposition Syndrome (6); Neoplasms by Histologic Type (2308); Neoplasms by Site (2746); Hereditary Neoplastic Syndromes (207); Neoplastic Pregnancy Complications (22); Paraneoplastic Syndromes (20); Cysts (68)
